C11orf42 (Homo sapiens): relations recorded in MSigDB transcription factor motif sets

C11orf42 has its expression controlled by RUNX1; RUNX2.